# decreased neuron apoptosis

Organism: Mus musculus (genes given as human orthologs)
Source: Harmonizome dataset MPO Gene-Phenotype Associations
Set type: phenotype
Association: gene-phenotype associations from phenotyping studies of knockout mice
Measurement: association by various assays depending on phenotype

decrease in the number of neurons undergoing programmed cell death (Mammalian Phenotype Ontology, MP_0003204)

Genes (66):
- FAF1 (Fas associated factor 1)
- DFFA (DNA fragmentation factor subunit alpha)
- HRK (harakiri, BCL2 interacting protein)
- PTGS2 (prostaglandin-endoperoxide synthase 2)
- FAS (Fas cell surface death receptor)
- DAPK1 (death associated protein kinase 1)
- PANX1 (pannexin 1)
- JUN (Jun proto-oncogene, AP-1 transcription factor subunit)
- PPP1R9B (protein phosphatase 1 regulatory subunit 9B)
- TRPC5 (transient receptor potential cation channel subfamily C member 5)
- SNCG (synuclein gamma)
- STIM2 (stromal interaction molecule 2)
- AIFM1 (apoptosis inducing factor mitochondria associated 1)
- TLR4 (toll like receptor 4)
- TP53 (tumor protein p53)
- MAP3K12 (mitogen-activated protein kinase kinase kinase 12)
- EGLN3 (egl-9 family hypoxia inducible factor 3)
- MAPK10 (mitogen-activated protein kinase 10)
- NOS1 (nitric oxide synthase 1)
- SRR (serine racemase)
- CASP9 (caspase 9)
- HIF1A (hypoxia inducible factor 1 subunit alpha)
- MMP9 (matrix metallopeptidase 9)
- CASP12 (caspase 12 (gene/pseudogene))
- BAG6 (BAG cochaperone 6)
- GRM2 (glutamate metabotropic receptor 2)
- SLC6A3 (solute carrier family 6 member 3)
- MUTYH (mutY DNA glycosylase)
- TNFRSF1B (TNF receptor superfamily member 1B)
- GRIN1 (glutamate ionotropic receptor NMDA type subunit 1)
- UBE2K (ubiquitin conjugating enzyme E2 K)
- NOX4 (NADPH oxidase 4)
- PLA2G4A (phospholipase A2 group IVA)
- CASP3 (caspase 3)
- MAGED1 (MAGE family member D1)
- MAOB (monoamine oxidase B)
- MAPT (microtubule associated protein tau)
- SNCA (synuclein alpha)
- NGFR (nerve growth factor receptor)
- PARP1 (poly(ADP-ribose) polymerase 1)
- TLR2 (toll like receptor 2)
- GPR37 (G protein-coupled receptor 37)
- TGFB3 (transforming growth factor beta 3)
- PLG (plasminogen)
- STAT1 (signal transducer and activator of transcription 1)
- RASD1 (ras related dexamethasone induced 1)
- UNC5A (unc-5 netrin receptor A)
- CCL13 (C-C motif chemokine ligand 13)
- TNFRSF1A (TNF receptor superfamily member 1A)
- PERP (p53 apoptosis effector related to PMP22)
- APAF1 (apoptotic peptidase activating factor 1)
- NTF4 (neurotrophin 4)
- UCP2 (uncoupling protein 2)
- H2BC11 (H2B clustered histone 11)
- MAPK8IP1 (mitogen-activated protein kinase 8 interacting protein 1)
- FGF8 (fibroblast growth factor 8)
- HIPK2 (homeodomain interacting protein kinase 2)
- RET (ret proto-oncogene)
- CASP6 (caspase 6)
- BAX (BCL2 associated X, apoptosis regulator)
- SPP1 (secreted phosphoprotein 1)
- SURF1 (SURF1 cytochrome c oxidase assembly factor)
- SARM1 (sterile alpha and TIR motif containing 1)
- DDIT3 (DNA damage inducible transcript 3)
- RAPGEF3 (Rap guanine nucleotide exchange factor 3)
- FASLG (Fas ligand)

Link: http://www.informatics.jax.org/searches/Phat.cgi?id=MP:0003204
